Organism: Rattus norvegicus
Source: Gene Ontology annotations
Aspect: biological process
Evidence codes: ISO sequence orthology

Genes annotated directly (1):
- Vamp8 (vesicle-associated membrane protein 8): acts upstream of or within, ISO

Further genes annotated to more specific terms (1):
- Cck (cholecystokinin)

GO term: positive regulation of pancreatic amylase secretion
Any process that activates or increases the frequency, rate or extent of pancreatic amylase secretion.
Identifier: GO:1902278
Synonyms: up regulation of pancreatic amylase secretion; up-regulation of pancreatic amylase secretion; upregulation of pancreatic amylase secretion
Parent terms: is a positive regulation of protein secretion; is a regulation of pancreatic amylase secretion
Regulates: positively regulates pancreatic amylase secretion
Child terms with annotated genes: positive regulation of pancreatic amylase secretion by cholecystokinin signaling pathway (1)
